Organism: Homo sapiens
Source: Enrichr library GlyGen Glycosylated Proteins 2022
Set type: proteins carrying a glycan
Resource: https://www.glygen.org/

Genes (32):
- ACE2 (angiotensin converting enzyme 2)
- ACP2 (acid phosphatase 2, lysosomal)
- APOB (apolipoprotein B)
- BCHE (butyrylcholinesterase)
- BTD (biotinidase)
- C3 (complement C3)
- C4A (complement C4A (Chido/Rodgers blood group))
- CD109 (CD109 molecule)
- CD63 (CD63 molecule)
- CEACAM5 (CEA cell adhesion molecule 5)
- CEACAM6 (CEA cell adhesion molecule 6)
- COL1A1 (collagen type I alpha 1 chain)
- COL2A1 (collagen type II alpha 1 chain)
- DPP7 (dipeptidyl peptidase 7)
- FKBP10 (FKBP prolyl isomerase 10)
- GAA (alpha glucosidase)
- GGH (gamma-glutamyl hydrolase)
- GNS (glucosamine (N-acetyl)-6-sulfatase)
- GUSB (glucuronidase beta)
- HPX (hemopexin)
- HYOU1 (hypoxia up-regulated 1)
- IDS (iduronate 2-sulfatase)
- LAMP1 (lysosome associated membrane protein 1)
- LAMP2 (lysosome associated membrane protein 2)
- LGALS3BP (galectin 3 binding protein)
- MAN2B1 (mannosidase alpha class 2B member 1)
- MUC5B (mucin 5B, oligomeric mucus/gel-forming)
- ORM1 (orosomucoid 1)
- PCYOX1 (prenylcysteine oxidase 1)
- PPT1 (palmitoyl-protein thioesterase 1)
- SERPINH1 (serpin family H member 1)
- TF (transferrin)

Gene list: G31852PQ
